E2F2 (E2F transcription factor 2)
Homo sapiens, ChEA3 tissue library, innate immunity

Content: genes co-expressed with the factor in samples of this tissue

Co-expressed genes (300):
GTSE1, CDT1, RAD51, TACC3, ESCO2, MYBL2, NCAPD3, BIRC5, MCM3, MCM5, CCNF, FEN1, FOXM1, E2F1, TCF19, RPL7A, RECQL4, CDC45, CCNE1, SKA3, PKMYT1, MCM10, SAPCD2, PFAS, ZWINT,
CDC25C, GINS2, WDR76, CHAF1A, MCM6, RPSA, BRCA1, RBL1, TK1, FANCI, PRIM1, SPC24, PHB2, POC1A, RPL10A, KIF18B, ASF1B, AURKB, RP11-424C20.2, PHB1, WDR62, MCM7, PLK1, RAD54L, CDCA3,
CENPO, CKAP2, PA2G4, CDC6, ORC1, RBBP7, HJURP, RPLP0, TMEM109, ARHGEF39, UBE2C, UHRF1, CKS1B, PCNA, APEX1, RRM1, DSN1, CENPM, MCM2, RFC3, CDK1, SKA1, TRAP1, RPL4, QARS,
RIBC2, RPL19, MAD2L1, MYO19, RPL13A, C1QBP, DHFR, CDCA7, RPS6, RPL3, EXO1, POLA1, POLD2, MCM4, GCSHP5, CCNA2, HAUS1, CS, MDH2, CDKN3, NUDT5, AHCY, PGAM5, PPIA, OIP5,
CDC25A, GMPS, RPS3, USP39, E2F8, RACK1, SIGMAR1, RNASEH2A, DTYMK, RP11-423H2.1, RITA1, KNSTRN, RCC1, NDC1, DTL, FBL, POLE, NUSAP1, RPS2, KIF22, CDCA7L, NUP210, TP53, RPL29, TONSL,
IDH2, HROB, UCK2, CDCA5, HELLS, FANCA, FANCB, SLC25A3, C19orf48P, PLK4, PIK3CD, STIL, RPL6, POLQ, UBE2T, SARS2, GMNN, MKI67, NCAPD2, CHAF1B, TCHP, PRPF19, FARSB, SLC19A1, PARPBP,
DSCC1, TOMM22, TCOF1, ATIC, CDCA8, RPS7, POLE2, CTD-2116N17.1, RUVBL2, ZNF367, VRK1, VARS1, NDC80, BDH1, SLC25A10, CORO1A, TMEM201, EIF3C, EIPR1, MRPL30, ANAPC1, CENPU, TPX2, MRPS27, MGME1,
MYBBP1A, BUB1B, SLC25A5, BLM, FAM81A, H2AZ1, TUFM, ICMT, EIF2S3, TICRR, POLA2, NUP155, ACTL6A, CCT7, CCT3, BTK, RAD51AP1, NOP14, RPL18A, NPW, EEF1B2, PTDSS1, CDKN2C, ALG8, SORD,
RPL7, KIF11, NUP37, RPS3A, SPC25, PRMT5, BORA, POLR3G, KIF23, NME1, H2AX, XRCC3, TRAIP, CHEK1, ABCF2, CSE1L, MYCBP, RPS13, NME2, RRM2, PRC1, NABP2, FAM111B, SHMT2, SCFD2,
ERCC2, EIF5A, CPNE7, TUBG1, KIFC1, ATP5F1A, C21orf58, CDCA2, TRUB2, SKP2, UMPS, WDR77, RFC4, RPS11, RPL14, SUV39H1, GINS1, RACGAP1, MRPL16, HNRNPF, RPS6KA4, MRPS16, TIMCC, WDHD1, RFC5,
RPS5, SLC7A6, TXN2, SHE, HAUS5, CENPA, RP11-356M20.1, ANLN, ADSL, PDCD11, MRPL4, SYT15, MND1, CCNB2, ATP5MC2, KIF2C, PAICS, POLR1A, KNTC1, PLAC8, POLR1G, HASPIN, CHCHD4, NEIL3, PSME3,
RAD51D, PAFAH2, PRMT7, SAMM50, ELP6, SLC25A39, KLHDC3, MRPL58, RAN, RPL17, NPM3, PPP5C, GAPDH, DHFRP1, CCDC86, APEH, MTHFD1, ANAPC5, AURKA, IQGAP3, PRR11, NUTF2, EIF2B1, DDX18, ATP5MC1
